purinergic nucleotide receptor signaling pathway
Rattus norvegicus, Gene Ontology annotations

The series of molecular signals initiated by an extracellular purine nucleotide binding to its receptor, and ending with the regulation of a downstream cellular process, e.g. transcription.

Identifier: GO:0035590
Synonyms: purinergic nucleotide receptor signalling pathway
Parent terms: is a cell surface receptor signaling pathway
Child terms with annotated genes: G protein-coupled purinergic receptor signaling pathway (8); G protein-coupled purinergic nucleotide receptor signaling pathway (12)
Aspect: biological process
Evidence codes: IEA electronic annotation; ISO sequence orthology

Genes annotated directly (3):
- Ano6 (anoctamin 6): involved in, IEA; ISO
- P2rx4 (purinergic receptor P2X 4): involved in, ISO
- P2rx7 (purinergic receptor P2X 7): involved in, ISO

Genes annotated directly: involved in, IEA (6):
- Hcar2 (hydroxycarboxylic acid receptor 2)
- P2rx6 (purinergic receptor P2X 6)
- P2rx2 (purinergic receptor P2X 2)
- P2rx1 (purinergic receptor P2X 1)
- P2rx3 (purinergic receptor P2X 3)
- P2rx5 (purinergic receptor P2X 5)

Further genes annotated to more specific terms (17):
- Adora3 (adenosine A3 receptor)
- Gpr171 (G protein-coupled receptor 171)
- Adcy5 (adenylate cyclase 5)
- P2ry14 (purinergic receptor P2Y14)
- Adora2b (adenosine A2B receptor)
- Ptafr (platelet-activating factor receptor)
- P2ry4 (pyrimidinergic receptor P2Y4)
- Gnai2 (G protein subunit alpha i2)
- P2ry6 (pyrimidinergic receptor P2Y6)
- Gpr87 (G protein-coupled receptor 87)
- Gpr34 (G protein-coupled receptor 34)
- P2ry13 (purinergic receptor P2Y13)
- P2ry12 (purinergic receptor P2Y12)
- P2ry2 (purinergic receptor P2Y2)
- Adora2a (adenosine A2a receptor)
- Adora1 (adenosine A1 receptor)
- P2ry1 (purinergic receptor P2Y1)
